GO term: regulation of leukocyte tethering or rolling
Species: Rattus norvegicus
Database: Gene Ontology annotations
Description: Any process that modulates the frequency, rate or extent of leukocyte tethering or rolling.
Identifier: GO:1903236
Parent terms: is a regulation of cellular extravasation; is a regulation of leukocyte adhesion to vascular endothelial cell
Regulates: regulates leukocyte tethering or rolling
Child terms with annotated genes: negative regulation of leukocyte tethering or rolling (5); positive regulation of leukocyte tethering or rolling (15)
Aspect: biological process
Evidence codes: ISO sequence orthology; ISS sequence or structural similarity

Genes annotated directly (2):
- Fut7 (fucosyltransferase 7): involved in, ISO
- Fut9 (fucosyltransferase 9): involved in, ISS; ISO

Further genes annotated to more specific terms (19):
- Ccl28 (C-C motif chemokine ligand 28)
- Capn1 (calpain 1)
- Itga4 (integrin subunit alpha 4)
- Fut4 (fucosyltransferase 4)
- Selp (selectin P)
- Ccl25 (C-C motif chemokine ligand 25)
- Chst4 (carbohydrate sulfotransferase 4)
- Ccr2 (C-C motif chemokine receptor 2)
- Sell (selectin L)
- Cxcl12 (C-X-C motif chemokine ligand 12)
- St3gal4 (ST3 beta-galactoside alpha-2,3-sialyltransferase 4)
- Elane (elastase, neutrophil expressed)
- Gp1ba (glycoprotein Ib platelet subunit alpha)
- Ccl21 (C-C motif chemokine ligand 21)
- Ptafr (platelet-activating factor receptor)
- Chst2 (carbohydrate sulfotransferase 2)
- Pawr (pro-apoptotic WT1 regulator)
- Sele (selectin E)
- Gcnt1 (glucosaminyl (N-acetyl) transferase 1)
